Gene list: R380A 626
Species: Homo sapiens
Database: Enrichr library Enrichr Users Contributed Lists 2020
Set type: gene lists contributed by users
Resource: https://maayanlab.cloud/Enrichr

Up-regulated or higher (535):
AACS, ABCC3, ABHD2, ABTB2, ACLY, ACVR1B, ADAM15, ADAM8, ADAM9, ADAMTSL4, ADGRE1, ADORA3, AEBP1, AHR, AIG1, AKAP7, ALDH1L1, ALDOC, ALOX15, ALOX5, ALOX5AP, ANKFY1, ANKRD50, AOAH, AP1B1,
AP2A2, AP2S1, APP, AQP9, ARG1, ARG2, ARHGAP1, ARHGAP24, ARHGDIB, ARID5A, ARPC3, ARRDC3, ATG101, ATG9A, ATP11A, ATP1B2, ATP8A1, ATRNL1, B4GALT6, BCL3, BEX4, BMP1, BMP2K, BMPER, BMPR1A,
BSCL2, BST1, BST2, BTG1, C1QTNF6, C1RL, C3AR1, C5AR1, CAB39L, CACNA1D, CACNA2D1, CADPS2, CALM1, CALML4, CALU, CARHSP1, CASP12, CASP4, CASP5, CAV1, CCL7, CCND3, CCR1, CCR5, CD14,
CD164, CD274, CD300LD, CD300LF, CD38, CD72, CDC42, CDH2, CDK14, CEACAM1, CEACAM5, CEACAM6, CEACAM7, CFP, CHID1, CHMP4B, CHMP4BP1, CISD3, CKB, CLEC4D, CLIC1, CLU, CMTM6, CNDP2, COA3,
COL18A1, COPZ1, COX7B, COXFA4, CPNE2, CPNE8, CPXM1, CREB5, CREM, CRTC3, CTSC, CTTN, CUX1, CXCL13, CYP11A1, CYSLTR1, DAB2, DBI, DCK, DDOST, DDX60, DENND1A, DHCR24, DHRS1, DHX58,
DMBT1, DMPK, DMWD, DNAJC12, DNPEP, DOCK4, DPYSL2, DPYSL3, DRAM1, DUSP16, EBP, ECM1, EDIL3, EDNRB, EFEMP2, EIF4EBP1, ELK3, ELOVL6, ENG, ENO1, EPB41L3, EPHA4, EPHX2, EPS8, ERGIC1,
ERMP1, ESRP2, F13A1, FABP7, FADS2, FAM217B, FBXL5, FCER1G, FCGR2A, FCGR2B, FCGR2C, FDFT1, FDX1, FDXR, FGL2, FHL3, FKBP14, FKBP5, FKBP9, FLOT1, FLOT2, FPR1, FTO, FXYD5, G3BP2,
GAB1, GALNS, GAPDH, GCNT2, GDA, GLRX, GLUL, GMPS, GNAI3, GNB4, GOT2, GPCPD1, GPR146, GPR35, GPRC5C, GSR, GSTM2, GYS1, HCK, HEATR1, HERC6, HFE, HIF1A, HS3ST1, HS6ST2,
HSD17B4, HTRA1, HTRA3, IDE, IER3, IFI44, IFIH1, IFITM2, IFITM3, IFNAR2, IGDCC4, IGF2, IGKV3-11, IGKV3-15, IGKV3-20, IGKV3-7, IGKV3D-11, IGKV3D-15, IGKV3D-20, IGKV3D-7, IGKV3OR2-268, IKZF1, IL13RA1, IL18, IL18BP,
IL1B, INHA, INHBB, IRF2BPL, IRF7, IRF9, IST1, ITGAM, JAM2, KCNK13, KCNN3, KIF3B, KLRG2, KSR1, LAMA1, LAMC1, LCN2, LDHA, LDLR, LEPR, LEPROT, LFNG, LGALS8, LGALS9, LGALS9B,
LGALS9C, LGR4, LMAN1, LPP, LPXN, LRG1, LRRC25, LRRC4, LSR, LSS, LY6E, LY86, LYN, MAGED1, MAN2A1, MARCO, MB21D2, MBOAT7, MCEMP1, MDFIC, ME1, MEFV, MESD, MFSD6, MGARP,
MGAT4A, MGAT5, MGST1, MID1, MILR1, MITD1, MMP14, MMP19, MRAP, MS4A4A, MS4A4E, MSMO1, MSR1, MTR, MTUS1, MVK, MYADM, N4BP1, NAA25, NAAA, NAB1, NAPRT, NDUFA3, NDUFB10, NEDD4,
NELFCD, NFIL3, NHSL2, NIPA2, NNMT, NOD2, NPY4R, NPY4R2, NR5A1, NR5A2, NRAP, NRG1, NRN1, NSDHL, NSMCE1, NTN4, NTPCR, NUCB2, NUP93, NUPR1, NUS1, NXN, OAS2, OAS3, OAZ2,
ORAI1, ORMDL2, OSBPL9, OSTC, P2RY12, P4HB, PARM1, PARP12, PCOLCE, PCYOX1, PDE7B, PDIA3, PDIA4, PDIA6, PF4, PF4V1, PFKFB3, PHACTR1, PICALM, PIK3AP1, PILRB, PIM1, PKM, PLA2G15, PLA2G4A,
PLCB1, PLOD1, PLS3, PLXDC2, PNP, PON3, PPT1, PRDX2, PRDX6, PRELID1, PRSS35, PRTN3, PSG1, PSG3, PSG4, PSG6, PSG7, PSG8, PSG9, PTGIS, PXK, PYCARD, PYGB, RAB27A, RAB31,
RAB3IL1, RAB5C, RAC2, RASL10A, RASSF2, RASSF5, RCAN1, RELT, RGL1, RHOBTB1, RHOU, RIC3, RNASEL, ROBO2, RPN2, RRAS, RTP4, S100A10, S100A11, S100A8, SAA1, SAA2, SCAMP1, SCAMP5, SCARB1,
SDC3, SDC4, SEC11A, SEC23B, SELENON, SELENOW, SELP, SEMA3C, SEMA6B, SERP1, SERPINB2, SERPINB8, SERTAD3, SFXN5, SHISA5, SIGLEC1, SIGLEC24P, SIGLECL1, SIPA1L1, SIPA1L2, SLC10A6, SLC12A7, SLC12A8, SLC16A3, SLC16A6,
SLC16A9, SLC25A15, SLC26A2, SLC28A2, SLC2A9, SLC31A1, SLC31A2, SLC39A14, SLC68A1, SLC75A1, SLC7A7, SLC9A9, SLPI, SMARCA1, SMIM3, SMOC1, SNAPC1, SNX1, SOCS3, SOD2, SP100, SPARC, SPATS2, SPOCK2, SPRED2,
SPRYD3, SQLE, SQOR, SRGN, SSR4, STAR, STARD4, STARD7, STAT2, STAT3, STAT4, STK17B, SURF4, SUSD2, SUSD6, SVBP, SYNJ1, SYNPO, SYP, SYT11, TANC1, TBC1D14, TCF7L2, TEAD2, TECR,
TFEC, TGFBI, TGM1, TGM2, THBS1, THSD1, TIMP1, TINAGL1, TJP1, TLR3, TLR4, TLR5, TM7SF2, TMA16, TMED10, TMEM119, TMEM256, TMEM37, TMOD3, TNFRSF1A, TNFSF14, TOR1AIP2, TOR4A, TPD52, TPPP3,
TPST1, TRAF3IP2, TRAM2, TRAPPC9, TREM1, TSPAN13, TSPAN14, TSPO, TTC39B, TUBA1A, TUBA1B, TUBA1C, TXNDC5, UBA7, UBL5, UCK2, UGCG, UNC45A, USP22, UST, VCAN, VILL, VOPP1, VPS36, WASF2,
WNT7B, XAF1, XBP1, XDH, XYLT2, ZBP1, ZC3H12D, ZCCHC24, ZDHHC9, ZFP36L1
